lens epithelium
Homo sapiens, TISSUES (Jensen lab), knowledge channel; confidence from 1 to 5

Cuboidal epithelium covering the lens.

Identifier: BTO:0001873
Parent terms: is a epithelium; part of lens
Aspect: BrendaTissueOBO

Genes annotated directly: confidence 4, UniProtKB-RC (20):
KCNS1, HRH1, CHRM5, KCNB1, KCNC3, CLCN7, CLCN2, KCNMA1, CLNS1A, EYA2, KCNAB2, CLCN3, STX4, CLCN4, FOXE3, NPR3, EYA4, KCNS3, KCNJ2, VDR
